Compound: KETOROLAC TROMETHAMINE
Species: Homo sapiens
Database: DGIdb

Targets (6):
- HTT (huntingtin): DTC
- PTGS2 (prostaglandin-endoperoxide synthase 2): inhibitor; ChEMBL, GuideToPharmacology, TEND, TdgClinicalTrial
- CYP2C9 (cytochrome P450 family 2 subfamily C member 9): PharmGKB
- CYP2D6 (cytochrome P450 family 2 subfamily D member 6 (gene/pseudogene)): PharmGKB
- PTGS1 (prostaglandin-endoperoxide synthase 1): inhibitor; ChEMBL, GuideToPharmacology, TEND, TdgClinicalTrial
- COX8A (cytochrome c oxidase subunit 8A): TTD
